Organism: Homo sapiens
Source: Probes & Drugs

Targets (4):
- HDAC1 (histone deacetylase 1): cellular pActivity 5.5
- HDAC11 (histone deacetylase 11): cellular pActivity 5.25
- HDAC6 (histone deacetylase 6): cellular pActivity 7.48
- HDAC8 (histone deacetylase 8): cellular pActivity 5.88

Compound: PD083891
